# MAML1-RBP-Jkappa- ICN1 complex

Organism: Macaca mulatta
Source: Gene Ontology annotations
Aspect: cellular component
Evidence codes: IBA biological aspect of ancestor; IEA electronic annotation

A protein complex that consists of the intracellular domain of Notch1 (ICN1), the DNA-binding transcription factor RBP-Jkappa, and the transcriptional coactivator Mastermind-like-1 (MAML1); the complex is involved in transcriptional activation in response to Notch-mediated signaling.

Genes annotated directly (3):
- MAML1 (mastermind like transcriptional coactivator 1): part of, IEA
- NOTCH1 (notch receptor 1): part of, IEA
- RBPJ (recombination signal binding protein for immunoglobulin kappa J region): part of, IEA; IBA

Identifier: GO:0002193
Synonyms: MAML1-CSL-ICN1; MAML1-CSL-Notch1 complex; MAML1-RBP-Jkappa-Notch1 complex
Parent terms: is a protein-containing complex
